GO term: mitochondrial transmembrane transport
Species: Candida parapsilosis CDC317
Database: Gene Ontology annotations
Description: The process in which a solute is transported from one side of a membrane to the other into, out of or within a mitochondrion.
Identifier: GO:1990542
Parent terms: is a mitochondrial transport; is a transmembrane transport
Aspect: biological process
Evidence codes: IEA electronic annotation

Genes annotated directly (1):
- MTM1 (Mtm1p): acts upstream of or within, IEA
